Localization of the PINCH-ILK-PARVIN complex to focal adhesions
Homo sapiens, miEAA, miRPathDB Reactome mature

microRNAs (1):
hsa-miR-145-5p
